inositol-1,3,4,5,6-pentakisphosphate 2-kinase activity
Candida tropicalis MYA-3404, Gene Ontology annotations

Catalysis of the reaction: 1D-myo-inositol 1,3,4,5,6-pentakisphosphate + ATP = 1D-myo-inositol hexakisphosphate + ADP + H+.

Identifier: GO:0035299
Synonyms: inositol pentakisphosphate 2-kinase activity
Parent terms: is a inositol pentakisphosphate kinase activity
Aspect: molecular function
Evidence codes: IEA electronic annotation

Genes annotated directly (1):
- IPK1 (inositol pentakisphosphate 2-kinase): enables, IEA
